Oxalosis
Homo sapiens, Enrichr library Rare Diseases GeneRIF ARCHS4 Predictions

Set type: genes associated with a disease
Resource: https://www.ncbi.nlm.nih.gov/gene/about-generif

Genes (200):
ITIH1, NR1I2, TMEM82, KNG1, PAH, ABCG5, SERPIND1, UGT1A9, MBL2, ENTPD5, ARHGEF10L, AKR7A3, C2, ANG, ACY1, CYP2J2, SLC25A47, OTC, SLC39A5, G6PC1, HABP2, CYP4F2, APOC1, C8A, HGFAC,
ABCG8, ABCB4, CYP27A1, RP4-608O15.3, PLGLB2, TM4SF5, FGL1, FGG, MST1P2, C9, SERPINF2, PRAP1, HPN, HSD17B6, C3, SELENOP, HPR, APOC3, FABP1, C8B, SAA4, UGT1A3, PROC, AADAC, ORM2,
TMPRSS6, SLCO1B1, ACSM2B, HGD, HNF4A, GCKR, FGB, GJB1, ANGPTL3, CFHR3, PLA2G12B, MTTP, C4BPA, CFHR5, APCS, EHHADH, SLC38A3, VTN, ARG1, SLC2A2, ACOX2, EPHX1, C5, MLXIPL, AMBP,
SLC39A14, ALB, MOGAT2, TAT, F11, MST1, C4A, CYP2E1, SLC5A9, ABCC6, CYP2C18, HPD, SLC17A4, DPYS, RBP5, APOC2, SEC16B, F7, GLYCTK, ITIH3, ADH1C, C3P1, SLC10A1, GLYAT, APOC4-APOC2,
CYP2C9, ANPEP, HP, SERPINA1, C6, ORM1, GLYATL1, ACSM2A, INHBC, CYP4A11, SLCO2B1, PCK1, TF, TDO2, GPT, PON1, ASGR2, CES2, UGT2B7, BAAT, CYP4A22, PLG, CPB2, CFHR2, AGXT2,
UGT2B15, HPX, PCK2, CYP2C8, UGT2B10, NR1H4, ASGR1, MTARC2, RP5-966M1.6, GYS2, GBP7, F13B, MASP2, POR, CREB3L3, F9, F2, HAO2, TMEM176A, HRG, SEPHS2, BHMT, SERPINA4, UGT1A4, RBP4,
APOH, HAO1, FTCD, CFB, CYP2A6, SDS, A1CF, BHMT2, ACOT12, AGT, PGLYRP2, AFM, GLTPD2, FGA, ASL, ADH6, CYP2B6, UGT2B4, CYP4F12, CYP8B1, MAT1A, CYP2D6, ADH4, ITIH4, AGXT,
ALDH4A1, SEMA4G, F12, CFHR4, APOF, SLC28A1, SLC22A7, GNMT, UROC1, SLC22A1, ALDOB, CCL15-CCL14, AKR1C4, MTND4P20, PRODH2, ADH1A, NAT2, SERPINC1, KHK, ACSM5, CFHR1, ABCB11, FMO3, APOA5, GBA3
